Phenotype: decreased vegetative cell population viability on xylose carbon source
Species: Schizosaccharomyces pombe
Database: PomBase single-locus phenotype annotations
Description: A vegetative cell population phenotype in which a lower than normal proportion of cells is viable when the medium contains xylose as carbon source. In High Throughput Phenotyping this is typically assessed using phloxine as a dye.
Identifier: FYPO:0009014
Parent terms: is a decreased vegetative cell population viability

Genes whose perturbation gives this phenotype (22):
- bot1 (mitochondrial ribosomal protein subunit S45): bot1delta (deletion, cell growth assay) PMID:34984977
- cmr2 (AMP binding enzyme): cmr2delta (deletion, cell growth assay) PMID:34984977
- dad2 (DASH complex subunit Dad2): dad2delta (deletion, cell viability assay) PMID:34984977
- dpe1 (dipeptidyl peptidase): dpe1delta (deletion, cell viability assay) PMID:34984977
- dri1 (RNA-binding protein involved in heterochromatin assembly Dri1): dri1delta (deletion, cell viability assay) PMID:34984977
- gpd2 (glycerol-3-phosphate dehydrogenase Gpd2): gpd2delta (deletion, cell viability assay) PMID:34984977
- img2 (mitochondrial 54S ribosomal protein mL49): img2delta (deletion, cell growth assay) PMID:34984977
- ksp1 (serine/threonine protein kinase Ksp1): ksp1delta (deletion, cell growth assay) PMID:34984977
- lcf1 (long-chain-fatty-acid-CoA ligase Lcf1): lcf1delta (deletion, cell viability assay) PMID:34984977
- mtg1 (GTPase Mtg1): mtg1delta (deletion, cell growth assay) PMID:34984977
- pka1 (cAMP-dependent protein kinase catalytic subunit Pka1): pka1delta (deletion, cell growth assay) PMID:34984977
- ppi1 (cyclophilin family peptidyl-prolyl cis-trans isomerase Cyp2): ppi1delta (deletion, cell viability assay) PMID:34984977
- ppr4 (translation regulator Ppr4): ppr4delta (deletion, cell growth assay) PMID:34984977
- prl9 (ncRNA): prl9delta (deletion, cell viability assay) PMID:34984977
- rps2402 (40S ribosomal protein eS24): rps2402delta (deletion, cell growth assay) PMID:34984977
- sdh1 (succinate dehydrogenase Sdh1): sdh1delta (deletion, cell growth assay) PMID:34984977
- SPOM_SPBC18E5.10 (Fe-sulfur cluster assembly protein): SPBC18E5.10delta (deletion, cell viability assay) PMID:34984977
- SPOM_SPNCRNA.189 (ncRNA): SPNCRNA.189delta (deletion, cell viability assay) PMID:34984977
- SPOM_SPNCRNA.941 (ncRNA): SPNCRNA.236delta145-922 (partial_nucleotide_deletion, cell growth assay) PMID:34984977
- tif308 (translation initiation factor eIF3h (p40)): tif308delta (deletion, cell growth assay) PMID:34984977
- tif310 (translation initiation factor eIF3j (p35)): tif310delta (deletion, cell growth assay) PMID:34984977
- tpp1 (trehalose-6-phosphate phosphatase Tpp1): tpp1delta (deletion, cell growth assay) PMID:34984977
